# Hyperlipidemia

Organism: Homo sapiens
Source: Human Phenotype Ontology gene annotations

The concentration of lipid in the blood circulation is above the upper limit of normal.

Genes with this phenotype in their diseases (45):
- CFH (complement factor H): hemolytic uremic syndrome, atypical, susceptibility to, 1 (OMIM:235400)
- PCSK9 (proprotein convertase subtilisin/kexin type 9): Homozygous familial hypercholesterolemia (ORPHA:391665, obligate)
- RAB27A (RAB27A, member RAS oncogene family): Griscelli syndrome type 2 (ORPHA:79477, frequent)
- CYP19A1 (cytochrome P450 family 19 subfamily A member 1): Aromatase deficiency (ORPHA:91, very frequent)
- SMPD1 (sphingomyelin phosphodiesterase 1): Chronic visceral acid sphingomyelinase deficiency (ORPHA:77293, frequent)
- GYS2 (glycogen synthase 2): Glycogen storage disease due to hepatic glycogen synthase deficiency (ORPHA:2089, occasional)
- GNAS (GNAS complex locus): Cushing syndrome due to bilateral macronodular adrenocortical disease (ORPHA:189427, frequent)
- LPL (lipoprotein lipase): familial lipoprotein lipase deficiency (OMIM:238600); hyperlipidemia, familial combined, LPL related (OMIM:144250)
- CFHR3 (complement factor H related 3): hemolytic uremic syndrome, atypical, susceptibility to, 1 (OMIM:235400)
- LDLRAP1 (low density lipoprotein receptor adaptor protein 1): Homozygous familial hypercholesterolemia (ORPHA:391665, obligate)
- SLC37A4 (solute carrier family 37 member 4): glycogen storage disease Ib (OMIM:232220); Glycogen storage disease due to glucose-6-phosphatase deficiency type Ib (ORPHA:79259, very frequent); glycogen storage disease Ib (OMIM:232240)
- HMOX1 (heme oxygenase 1): Heme oxygenase-1 deficiency (ORPHA:562509, frequent)
- CFHR1 (complement factor H related 1): hemolytic uremic syndrome, atypical, susceptibility to, 1 (OMIM:235400)
- GLA (galactosidase alpha): Fabry disease (ORPHA:324, frequent)
- SLC25A13 (solute carrier family 25 member 13): Citrullinemia type II (ORPHA:247585, frequent)
- ABCG5 (ATP binding cassette subfamily G member 5): Homozygous familial hypercholesterolemia (ORPHA:391665, obligate)
- NPHS1 (NPHS1 adhesion molecule, nephrin): congenital nephrotic syndrome, Finnish type (OMIM:256300)
- CPT2 (carnitine palmitoyltransferase 2): Carnitine palmitoyl transferase II deficiency, neonatal form (ORPHA:228308, frequent)
- ARMC5 (armadillo repeat containing 5): Cushing syndrome due to bilateral macronodular adrenocortical disease (ORPHA:189427, frequent)
- ACTN4 (actinin alpha 4): focal segmental glomerulosclerosis 1 (OMIM:603278)
- SH2B1 (SH2B adaptor protein 1): Severe early-onset obesity-insulin resistance syndrome due to SH2B1 deficiency (ORPHA:329249)
- SMARCAL1 (SNF2 related chromatin remodeling annealing helicase 1): Schimke immuno-osseous dysplasia (ORPHA:1830, frequent)
- G6PC1 (glucose-6-phosphatase catalytic subunit 1): glycogen storage disease due to glucose-6-phosphatase deficiency type IA (OMIM:232200, 5/5)
- AGL (amylo-alpha-1,6-glucosidase and 4-alpha-glucanotransferase): glycogen storage disease III (OMIM:232400)
- ALB (albumin): Congenital analbuminemia (ORPHA:86816, frequent)
- LMAN1 (lectin, mannose binding 1): Combined deficiency of factor V and factor VIII (ORPHA:35909, very rare)
- DCAF17 (DDB1 and CUL4 associated factor 17): Woodhouse-Sakati syndrome (ORPHA:3464, very frequent); Woodhouse-Sakati syndrome (OMIM:241080)
- PNPLA2 (patatin like domain 2, triacylglycerol lipase): Primary triglyceride deposit cardiomyovasculopathy (ORPHA:565612, frequent)
- ABCG8 (ATP binding cassette subfamily G member 8): Homozygous familial hypercholesterolemia (ORPHA:391665, obligate)
- ADCY3 (adenylate cyclase 3): body mass index quantitative trait locus 19 (OMIM:617885)
- MYT1L (myelin transcription factor 1 like): MYT1L-related developmental delay-intellectual disability-obesity syndrome (ORPHA:647799, very rare)
- TFG (trafficking from ER to golgi regulator): hereditary motor and sensory neuropathy, Okinawa type (OMIM:604484, 3/13)
- MYO5A (myosin VA): Griscelli syndrome type 1 (ORPHA:79476, frequent)
- CNBP (CCHC-type zinc finger nucleic acid binding protein): Proximal myotonic myopathy (ORPHA:606, occasional)
- KDM1A (lysine demethylase 1A): Cushing syndrome due to bilateral macronodular adrenocortical disease (ORPHA:189427, frequent)
- ZMPSTE24 (zinc metallopeptidase STE24): mandibuloacral dysplasia with type B lipodystrophy (OMIM:608612); Mandibuloacral dysplasia with type B lipodystrophy (ORPHA:90154, frequent)
- PYGL (glycogen phosphorylase L): glycogen storage disease VI (OMIM:232700); Glycogen storage disease due to liver glycogen phosphorylase deficiency (ORPHA:369, occasional)
- DGAT1 (diacylglycerol O-acyltransferase 1): congenital diarrhea 7 with exudative enteropathy (OMIM:615863, 2/2)
- MCFD2 (multiple coagulation factor deficiency 2, ER cargo receptor complex subunit): Combined deficiency of factor V and factor VIII (ORPHA:35909, very rare)
- APOB (apolipoprotein B): Homozygous familial hypercholesterolemia (ORPHA:391665, obligate)
- ALMS1 (ALMS1 centrosome and basal body associated protein): Alström syndrome (ORPHA:64, very frequent)
- LIPE (lipase E, hormone sensitive type): LIPE-related familial partial lipodystrophy (OMIM:615980, 1/3)
- NPHS2 (NPHS2 stomatin family member, podocin): nephrotic syndrome, type 2 (OMIM:600995)
- LDLR (low density lipoprotein receptor): Homozygous familial hypercholesterolemia (ORPHA:391665, obligate)
- LMNA (lamin A/C): mandibuloacral dysplasia with type A lipodystrophy (OMIM:248370); Mandibuloacral dysplasia with type A lipodystrophy (ORPHA:90153, frequent)

Further genes annotated to more specific terms (123):
APOC2 DYRK1B PLVAP STXBP2 CELA2A RC3H1 PCYT1A SGPL1 BSCL2 TNFRSF9 ADRA2A PIGH GUK1 LEP MC4R IFT74 GPIHBP1 SLC29A3 BBS2 POLD1 SLC7A7 ARL6 GK TMEM43 LYST
LRP6 SCLT1 WRN HAVCR2 TTPA JAG1 AEBP1 MCM10 MAGEL2 APOA5 LMF1 SUPT7L MKRN3 XRCC4 PHKB PRF1 ABHD5 IFT27 FARSA LIPC CEP19 BBS7 NPAP1 TBCK CAV1
CPT1A LIPA DEF6 SAR1B BBS4 PWRN1 LCAT SDCCAG8 ABCA1 BBIP1 MKRN3-AS1 TRIM32 SCAPER EMD PLAAT3 POLR3A AIP EXTL3 CFAP418 CREB3L3 BBS5 SNORD116-1 SYNE2 MTX2 GPR101
SLC19A1 CAVIN1 PLIN1 PIK3CG APOE PPARG BBS12 RSPO1 CYP7A1 LEPR RBSN SLC2A2 MKKS FHL1 FECH PHKG2 CIDEC PIGT BBS1 PSMB8 NOTCH3 WDPCP HERC2 SNHG14 AK2
AGPAT2 NSMCE2 ASL PSMB4 RAI1 BBS10 AKT2 PHKA2 YARS1 SYNE1 NPHP1 LZTFL1 CEP290 TTC8 SNORD115-1 PWAR1 XIAP BBS9 UNC13D GPD1 MKS1 IFT172 STX11

Identifier: HP:0003077
Synonyms: Elevated lipid concentration; Elevated lipid level; Elevated lipid level in blood; Elevated lipids in blood; Increased lipid concentration; Increased lipid level
Parent terms: is a Abnormal circulating lipid concentration
Child terms with annotated genes: Hypertriglyceridemia (134); Transient hyperlipidemia (1)
